16584549-Table2
Homo sapiens, Harmonizome dataset GeneSigDB Published Gene Signatures

Study: PMID:16584549
Link: http://genesigdb.org/genesigdb/signaturedetail.jsp?signatureId=16584549-Table2
Set type: PubMedID
Association: gene-PubMedID associations by PubMedID of publication reporting gene signature
Measurement: association by data aggregation

Genes (11):
CDKN1A DDB2 GP1BB KRT17 KRT6A PLAU RRM2 SERTAD1 SFN SPRR1A SPRR1B
